Disease: autosomal recessive intellectual developmental disorder 38
Species: Rattus norvegicus
Database: Rat Genome Database disease ontology annotations
Description: An autosomal recessive intellectual developmental disorder that has material basis in homozygous mutation in the HERC2 gene on chromosome 15q13.
Identifier: DOID:0081203
Synonyms: developmental delay with autism spectrum disorder and gait instability; mental retardation, autosomal recessive 38; MRT38
Parent terms: is a autosomal recessive intellectual developmental disorder
Evidence codes: ISO sequence orthology

Genes annotated directly (1):
- Herc2 (HECT and RLD domain containing E3 ubiquitin protein ligase 2): ISO from OMIM; ISO from ClinVar PMID:25741868
